Structure: clypeo-labral anlage
Species: Drosophila melanogaster
Database: Alliance of Genome Resources curated wild-type expression
Description: A(n) anlage that develops into some clypeo-labral primordium. It develops from some clypeo-labral anlage in statu nascendi.
Identifier: FBbt:00005439
Parent terms: is a developing embryonic structure; is a anlage; part of anterior ectoderm

Genes expressed here (32):
- kni (knirps): (embryonic stage 7, RNA in situ); (embryonic stage 8, RNA in situ)
- fz2 (frizzled 2): (embryonic stage 8, RNA in situ); (embryonic stage 7, RNA in situ)
- cnc (cap-n-collar): (embryonic stage 8, RNA in situ); (embryonic stage 7, RNA in situ)
- hry (hairy): (embryonic stage 7, RNA in situ); (embryonic stage 8, RNA in situ)
- trn (tartan): (embryonic stage 7, RNA in situ); (embryonic stage 8, RNA in situ)
- grnd (grindelwald): (embryonic stage 8, RNA in situ); (embryonic stage 7, RNA in situ)
- CG13653 (uncharacterized protein): (embryonic stage 8, RNA in situ); (embryonic stage 7, RNA in situ)
- Lac (Lachesin): (embryonic stage 7, RNA in situ); (embryonic stage 8, RNA in situ)
- Shrm (Shroom): (embryonic stage 7, RNA in situ); (embryonic stage 8, RNA in situ)
- Dll (Distal-less): (embryonic stage 7, RNA in situ); (embryonic stage 8, RNA in situ)
- tipE (temperature-induced paralytic E): (embryonic stage 8, RNA in situ); (embryonic stage 7, RNA in situ)
- croc (crocodile): (embryonic stage 8, RNA in situ); (embryonic stage 7, RNA in situ)
- CG1663 (uncharacterized protein): (embryonic stage 8, RNA in situ); (embryonic stage 7, RNA in situ)
- smal (smoke alarm): (embryonic stage 8, RNA in situ); (embryonic stage 7, RNA in situ)
- Egfr (Epidermal growth factor receptor): (embryonic stage 8, RNA in situ); (embryonic stage 7, RNA in situ)
- hbn (homeobrain): (embryonic stage 7, RNA in situ); (embryonic stage 8, RNA in situ)
- ckn (caskin): (embryonic stage 8, RNA in situ); (embryonic stage 7, RNA in situ)
- mgl (Megalin): (embryonic stage 8, RNA in situ); (embryonic stage 7, RNA in situ)
- Optix (optix): (embryonic stage 7, RNA in situ); (embryonic stage 8, RNA in situ)
- Meltrin (meltrin): (embryonic stage 8, RNA in situ); (embryonic stage 7, RNA in situ)
- ems (empty spiracles): (embryonic stage 8, RNA in situ); (embryonic stage 7, RNA in situ)
- pnt (pointed): (embryonic stage 7, RNA in situ); (embryonic stage 8, RNA in situ)
- CG3184 (uncharacterized protein): (embryonic stage 7, RNA in situ); (embryonic stage 8, RNA in situ)
- sob (sister of odd and bowl): (embryonic stage 7, RNA in situ); (embryonic stage 8, RNA in situ)
- Blimp-1 (Blimp-1): (embryonic stage 8, RNA in situ); (embryonic stage 7, RNA in situ)
- ato (atonal): (embryonic stage 8, RNA in situ); (embryonic stage 7, RNA in situ)
- CG43394 (uncharacterized protein): (embryonic stage 7, RNA in situ); (embryonic stage 8, RNA in situ)
- shn (schnurri): (embryonic stage 7, RNA in situ); (embryonic stage 8, RNA in situ)
- nub (nubbin): (embryonic stage 8, RNA in situ); (embryonic stage 7, RNA in situ)
- scro (scarecrow): (embryonic stage 7, RNA in situ); (embryonic stage 8, RNA in situ)
- sala (spalt-adjacent): (embryonic stage 8, RNA in situ); (embryonic stage 7, RNA in situ)
- Ppa (Partner of paired): (embryonic stage 7, RNA in situ); (embryonic stage 8, RNA in situ)
